Gene set: T3M10
Species: Homo sapiens
Database: Harmonizome dataset CCLE Cell Line Gene CNV Profiles
Description: A immortal human cell line cell that has the characteristics: Lung large cell carcinoma producing CSF. Cell growth is slow. (Cell Line Ontology, CLO_0050071)
Set type: cell line
Association: gene-cell line associations by copy number variation of gene across cell lines
Measurement: copy number variation by microarray

High copy number (696):
PHF2, MARCHF11, SLC10A1, PTGR1, MIR4706, LOC100506321, COX16, ADAM21P1, SYNJ2BP-COX16, SLC8A3, SMOC1, MIR4708, FUT8-AS1, FUT8, ZNF410, ENTPD5, PTGR2, FAM161B, RIOX1, PTGDR, PTGER2, GPX2, CHURC1, RAB15, FNTB,
MAX, CHURC1-FNTB, PLEKHG3, SPTB, FERMT2, TXNDC16, DLGAP5, LGALS3, GNPNAT1, ERO1A, STYX, PSMC6, GPR137C, TTC9, ADAM20P1, ADAM20, MED6, ADAM21, MAP3K9, SYNJ2BP, ACOT6, MIR4505, PNMA1, DNAL1, ACOT4,
ERG28, DDHD1, CNIH1, MIR5580, GMFB, CGRRF1, MIR4308, SOCS4, CDKN3, WDHD1, SAMD4A, MAPK1IP1L, GCH1, BEGAIN, WDR25, RD3L, MIR203B, ATP5MJ, ASPG, KIF26A, MIR203A, ZNF839, PPP1R13B-DT, TDRD9, SLC25A47,
SLC25A29, WARS1, EVL, DEGS2, MIR345, HHIPL1, YY1, SETD3, CCDC85C, CCNK, CYP46A1, EML1, ANKRD9, MIR4309, MIDEAS, CINP, TRMT61A, CKB, BAG5, ZFYVE21, LINC00605, AMN, TNFAIP2, KLC1, XRCC3,
COA8, EXOC3L4, EIF5, SNORA28, PPP1R13B, TECPR2, RCOR1, MOK, WDR20, CDC42BPB, TRAF3, TEDC1, CRIP1, CRIP2, FBXL7, ALDH6A1, BBOF1, KIAA0586, GPR135, L3HYPDH, DHRS7, TIMM9, TOMM20L, DACT1, JKAMP,
PCNX4, PSMA3, ARID4A, PPM1A, PSMA3-AS1, DAAM1, TMEM121, SIX1, SIX4, SIX6, C14orf39, SLC38A6, TRMT5, MNAT1, CDC50B, NUMB, HIF1A-AS2, SERTAD4BP, SNAPC1, HIF1A, PRKCH, SRSF5, LOC100289511, ESRRB, TGFB3,
LRRC74A, ANGEL1, VASH1, GPATCH2L, IFT43, TTLL5, CIPC, ZDHHC22, IRF2BPL, SLIRP, SLIRP-OT1, ALKBH1, NID2, ADCK1, GSTZ1, NOXRED1, TMED8, SAMD15, VIPAS39, AHSA1, ISM2, MIR1260A, NGB, POMT2, TMEM63C,
RTRAF, HSP90AA1, FOS, LINC01220, TMED10, BATF, FLVCR2, JDP2, MTHFD1, PPP1R36, ZBTB1, HSPA2, TEX21P, ZBTB25, AKAP5, LINC00523, DLK1, SNORD113-1, SNORD113-2, MEG8, SNORD114-14, MIR494, SNORD114-5, MIR889, MIR539,
SNORD114-4, MIR411, MIR495, MIR493, MIR758, MIR323A, MIR654, MIR380, MIR381, MIR665, MIR136, MIR376A2, MIR300, MIR337, MIR543, MIR2392, MIR379, SNORD114-28, MIR1197, SNORD114-25, SNORD114-24, MIR329-2, MIR329-1, SNORD114-8, MIR376A1,
SNORD114-27, MIR127, SNORD114-26, MIR1185-2, SNORD114-29, SNORD114-30, SNORD114-31, MIR432, MIR376B, MIR376C, MIR431, MIR433, SNORD113-9, SNORD113-4, SNORD113-5, SNORD113-6, SNORD113-7, RTL1, MIR299, SNORD114-21, MIR487B, SNORD114-12, SNORD114-1, SNORD114-17, MIR1193,
SNORD114-13, SNORD114-19, SNORD114-16, SNORD114-15, SNORD114-7, SNORD114-11, SNORD114-2, SNORD114-18, SNORD114-10, SNORD114-6, SNORD114-23, SNORD114-20, SNORD114-22, SNORD114-9, SNORD114-3, MIR1185-1, MIR770, MEG3, MIR323B, MIR656, MIR655, MIR668, MIR412, MEG9, MIR134,
MIR485, MIR410, MIR377, MIR487A, MIR496, MIR154, MIR409, MIR541, MIR382, MIR369, ACYP2, ESR2, SYNE2, SGPP1, BMP4, DIO3, MIR1247, DIO3OS, SLC6A19, EIF2S1, PLEK2, ATP6V1D, TMEM229B, CCDC196, GARIN2,
CCDC177, GPHN, KTN1, KTN1-AS1, LINC00520, RPL13AP3, TBPL2, ATG14, FBXO34, WDR89, LOC145474, SNORD56B, LINC02914, PCNX1, FRMD6-AS1, LINC03033, ACOT2, SIPA1L1, LINC00239, NUDT14, PLD4, AHNAK2, CDCA4, CLBA1, MARK3,
PPP2R5C, BTBD6, PACS2, MTA1, BRF1, PELI2, MYO10, CCDC198, NAA30, AP5M1, CCDC175, ACTR10, ARMH4, RHOJ, KCNH5, GPHB5, EXOC5, TMEM260, OTX2, OTX2-AS1, ZNF622, ZFYVE1, DCAF4, PAPLN, RBM25,
SYT16, RETREG1, DPF3, SUSD6, RTN1, SPTLC2, ABHD12B, TMX1, PYGL, DMAC2L, CDKL1, MAP4K5, ATL1, SAV1, NIN, TRIM9, SLIT3, POLE2, KLHDC1, DNAH5, LINC01588, LINC01599, VCPKMT, ARF6, NEMF,
KLHDC2, SOS2, L2HGDH, CLPTM1L, MIR4457, LPCAT1, SLC6A3, ACTN1, GALNT16, DCAF5, SLC39A9, ERH, PLEKHH1, ZFYVE26, RDH12, RDH11, VTI1B, PIGH, ARG2, PALS1, LRR1, RPS29, RPL36AL, DNAAF2, MGAT2,
GPR132, JAG2, MIR4710, INF2, VESTAR, ADSS1, AKT1, ZBTB42, SIVA1, CEP170B, C14orf180, TMEM179, SLC35F4, FBXO45, TEX22, PSEN1, SNW1, CCDC152, GHR, LINC00640, FRMD6-AS2, FRMD6, ZFP36L1, GNG2, DYNC1H1,
LINC01550, RGS6, EXD2, PLEKHD1, PDE6A, PPP2R5E, TRIP13, BRD9, SLC6A18, MIR4635, NKD2, LOC100506688, TERT, COQ6, SLC12A7, RAD51B, ARL15, ASRGL1, DELEC1, FAM30A, ELK2AP, UPRT, SDR16C5, CDC73, ADAM6,
CSMD1, NOTCH2NLA, EXPH5, OPRL1, CCDC7, SUPT7L, GPN1, SLC4A1AP, ATF6, CC2D1A, BRME1, MIR24-2, MIR27A, MIR23AHG, MIR181C, MIR23A, MIR181D, NANOS3, ZSWIM4, MPRIP, BCL11B, TMEM132D, PACSIN1, ARHGAP36, RPS10,
LOC728613, XKR6, SLC5A5, KCNN1, ARRDC2, RPL18A, SNORA68, NWD1, TMEM38A, HAUS8, MAP1S, FCHO1, ENOX2, RAP2C, STK26, RPS10-NUDT3, NUDT3, CCDC124, SDHAP3, UNC13A, NIBAN3, PGLS, COLGALT1, ANO8, GTPBP3,
SLC27A1, SMIM7, MYO9B, NXNL1, MVB12A, BST2, TMEM221, PLVAP, JAK3, INSL3, B3GNT3, F2RL3, SIN3B, SEMA5A, GUSBP1, SLC25A14, ZNF280C, RAB33A, OR13H1, FRMD7, CHERP, CALR3, C19orf44, DDA1, MRPL34,
ABHD8, ANKLE1, MBNL3, HS6ST2-AS1, PABIR2, ELF4, BCORL1, IGSF1, MSI2, FAM32A, CIB3, GPR119, RBMX2, AIFM1, NR2F6, OCEL1, USE1, USHBP1, BABAM1, KLF2, USP26, TFDP3, MIR19B2, MIR106A, MIR92A2,
GPC4, MIR20B, MIR18B, MIR363, CCDC160, MIR450A2, MIR424, MIR542, MIR450A1, MIR450B, MIR503, MIR503HG, HPRT1, RTL8B, RTL8C, PHF6, UTP14A, PDE4B, HSH2D, AP1M1, FIRRE, FGF13, FGF13-AS1, MIR504, OR10H5,
OR10H1, PABIR3, ETDB, MOSPD1, LINC00629, PLAC1, RTL8A, SMIM10, SMIM10L2B, ZNF75D, MMGT1, FHL1, SLC9A6, UCA1, RAB8A, CLEC17A, EPS15L1, SLC35E1, LINC00661, CYP4F24P, CYP4F11, GPC3, CT55, SMIM10L2A, INTS6L,
MAP7D3, ADGRG4, OR10H4, CYP4F2, TPM4, F9, SRD5A1P1, OR7C1, MIR320D2, LDOC1, ZNF333, LINC00905, CYP4F3, SNORD123, SNHG18, OR10H3, HS6ST2, ZNF449, VGLL1, ZIC3, FAM86FP, FAM90A1, HMGCS1, CCL28, OR7A17,
OR7A10, OR7A5, LINC00632, SOX3, CDR1, SPANXC, ADGRE2, SELENOP, SPANXD, CYP4F8, HTATSF1, ARHGEF6, MIR934, CD40LG, BRS3, LINC00892, GPR101, LOC153684, LOC648987, LOC100132356, ANXA2R, NIM1K, ZBTB35, TMEM267, OR10H2,
C5orf34, RASAL3, PAIP1, MIR505, CXorf66, SPANXB1, CPAMD8, MAGEC2, MAGEC3, YAP1, CYP4F22, PGLYRP2, CT45A6, EPHX3, BRD4, WIZ, MIR1470, AKAP8L, AKAP8, OR7C2, CACNA1G, SLC1A6, NNT, MAGEC1, ATP11C,
ADGRE3, MCF2, SPANXN4, SPANXN2, SLITRK4, UBE2NL, TEKTL1, CT45A2, SNORD61, RBMX, SAGE1, SPANXN1, SLITRK2, MIR891A, MIR892A, MIR892B, MIR890, MIR891B, MIR888, SPANXN3, MED26

Low copy number (801):
SPART, SHMT1, PDCD6, SPART-AS1, AHRR, LINC00457, NXF5, PIAS1, LOC284412, FASTKD3, MTRR, LINC01018, UBE2QL1, MED10, CFAP90, WDR87, ZNF607, LOC644554, ZFP30, ZNF781, ZNF571, ZNF540, ZNF571-AS1, ZNF573, ZNF569,
ZNF875, ZNF527, RASGRP4, SPRED3, GGN, TSLIG3C, PSMD8, FBXO17, SARS2, MRPS12, IFNL2, IFNL1, FBXO27, ACP7, ZNF383, NFKBIB, CCER2, LGALS4, RINL, ECH1, HNRNPL, SIRT2, SRD5A1, TENT4A, LINC02145,
APOBEC3A_B, ZDHHC14, IRX1, MIR4278, DPF1, KCNK6, C19orf33, CATSPERG, YIF1B, PPP1R14A, SPINT2, MIR4458, MIR4636, LINC01020, LOC442132, ZNF793, ZNF570, CAPN12, LRFN1, GMFG, ZNF546, PSMC4, SYCN, NCCRP1, ZFP36,
MIR4530, MED29, PAF1, DLL3, TIMM50, PLEKHG2, ZNF780A, RPS16, SUPT5H, LGALS14, ZNF780B, CLC, SAMD4B, DYRK1B, LEUTX, SELENOV, EID2, LGALS16, EID2B, LOC100129935, LGALS17A, LGALS13, IFNL3, ZNF850, ZNF790,
LGALS7B, NSUN2, LINC01019, CCT5, MARCHF6, IRX2-DT, CMBL, ANKRD33B, EIF3K, MRPL36, MIR4277, IRX2, PAK4, FBL, ZNF529, ZNF382, ZNF567, ZNF260, ZNF585B, ZNF790-AS1, ZNF585A, LGALS7, LRRC14B, NDUFS6, SPI1,
ROPN1L, MAP4K1, ACTN4, CCNP, TTC9B, MAP3K10, IRX4, ICE1, ZNF420, ZNF345, PLEKHG4B, ATPSCKMT, DAP, LOC401177, RYR1, MIR4458HG, AKT2, LOC100130744, OTULINL, ZNF829, ZNF461, ACAP2, ANKH, MIR4637, ANXA9,
MINDY1, CDC42SE1, BNIPL, MLLT11, C1orf56, GABPB2, ZNF568, NUDT22, TRPT1, DNAJC4, VEGFB, FERMT3, RFPL1S, RFPL1, CERS2, SELENOM, INPP5J, OTULIN, RNF215, SEC14L2, CCDC157, KIAA1656, MTFP1, ADAMTS16, SNORD125,
MIR3653, AP1B1, UQCR10, ASCC2, SF3A1, OSM, CASTOR1, TBC1D10A, LIF, PMCHL1, MTMR3, PURPL, ZMAT5, C22orf46P, NOL12, SH3BP1, GGA1, LGALS2, CDC42EP1, LGALS1, CDH9, STIP1, SNU13, MFNG, CARD10,
SMTN, SETDB1, PRUNE1, PLA2G3, TEF, PHF5A, TOB2, MIR3928, RNF185, CHADL, ZC3H7B, PIK3IP1, PMM1, PATZ1, CSDC2, DRG1, POLR3H, LIMK2, XRCC6, DESI1, ACO2, SLC35E4, SDC4P, SEC14L4, LOC400927,
SEC14L3, PES1, TCN2, SEC14L6, MIR3200, MORC2-AS1, MORC2, TUG1, NIPSNAP1, NEFH, RHBDD3, CABP7, HORMAD2, CBX6, DMC1, KDELR3, IFT27, LL22NC01-81G9.3, MIR659, MIR658, CYTH4, ANKRD54, GALR3, CSF2RB, MPST,
TST, CIMIP4, NCF4, GCAT, H1-0, RAC2, SSTR3, IL2RB, PDXP, PPIEL, FOXRED2, LOC340107, YWHAH-AS1, YWHAH, MN1, L3MBTL2, RANGAP1, EIF3D, DUSP18, GAL3ST1, OSBP2, LSP1P3, EIF3L, THOC5, AP1B1P1,
RFPL2, RTCB, RFPL3S, RFPL3, GAS2L1, RASL10A, EWSR1, EMID1, DDX17, HPS4, SRRD, TFIP11, ASPHD2, DNAL4, NPTXR, FAM227A, CBY1, JOSD1, TOMM22, SUN2, MIR4764, MIR3199-1, MIR3199-2, PITPNB, TTC28-AS1,
MAFF, CSNK1E, TMEM184B, C22orf23, POLR2F, MICALL1, LOC729506, APOBEC3C, DNAJB7, SLC25A17, MIR4766, ST13, XPNPEP3, GUCD1, SNRPD3, SLC16A8, ISX, BAIAP2L2, CCDC134, XBP1, CCDC117, MIR3909, TOM1, SLC5A4, LOC339666,
MIR33A, SEPTIN3, C22orf31, ZNRF3-AS1, SMIM45, SHISA8, SREBF2, MIR548J, CRYBA4, CRYBB1, CENPM, TIMP3, ALG10B, PVALB, KCTD17, C1QTNF6, TMPRSS6, SOX10, MIR4534, DEPDC5, PISD, HMGXB4, HSCB, ADORA2A, POM121L10P,
RBX1, BCRP3, LRRC75B, GGT1, WBP2NL, APOBEC3D, SNORD139, SNORD43, SNORD83A, SNORD83B, ATF4, RPS19BP1, SPTSSA, TOP1P2, PIWIL3, POM121L9P, CHEK2, PICK1, MCM5, RASD2, APOL6, LHFPL7, FBXO7, C22orf42, TMEM253,
CRYBB3, PRMT5, HAUS4, AJUBA, MIR4707, C14orf93, RBM23, LINC00641, GTPBP1, OR5AU1, CACNG2, SLC7A7, ASB13, MAP3K13, LOC285692, CDH24, PSMB11, PSMB5, CEBPE, MIR1281, MMP14, MRPL52, METTL3, TOX4, RPGRIP1,
RAB2B, SNORD8, SNORD9, SUPT16H, OR10G3, SUSD2, SALL2, GGT5, OXA1L, BCL2L2, PPP1R3E, BCL2L2-PABPN1, HOMEZ, PABPN1, MYH7, MIR208A, MIR208B, SLC22A17, MYH6, IL25, CMTM5, EFS, NGDN, SFI1, LOC100128531,
SLC7A8, SGSM1, ZNF219, RNASE7, RNASE8, ARHGEF40, APOBEC3F, APOBEC3G, SLC39A2, TPPP2, NDRG2, CBX7, REM2, ADCY2, KCNJ4, TRIOBP, DAD1, TNFRSF13C, ELFN2, TXN2, OR11H1, OR4K14, PRR14L, UPB1, OR4K15,
ENTHD1, ACIN1, NAGA, PHETA2, SMDT1, LOC100506472, TAB1, MIEF1, RPL3, MGAT3, CYP2D6, CYP2D7, HNRNPC, MEI1, HMOX1, APOL5, MB, BPIFC, OGFRP1, TCF20, RNASE1, RNASE6, APOBEC3H, EDDM3B, METTL17,
GRK3, OSGEP, KLHL33, APEX1, PIP4P1, RNASE2, OR4K17, OR11H4, OR4N5, TTC5, CCNB1IP1, RPPH1, SNORD126, PNP, RNASE10, OR11H6, OR11G2, RNASE12, TEP1, OR4K13, MIAT, EDDM3A, MRTFA, MCHR1, LOC100130899,
NDUFA6, CACNA1I, AP1G2, THTPA, ZFHX2, JPH4, DHRS2, OR6S1, ZNRF3, SLC5A1, TPST2, SEZ6L, RNASE9, LRP10, RNASE11, RNASE3, LARGE-AS1, SMARCA5, GUSBP5, CA6, CRYBB2, CPNE8, ADSL, GRAP2, C14orf119,
NDUFA6-DT, RPL10L, PDGFB, KIAA1671, CHD8, OR10G2, KREMEN1, EGLN3, OR4E2, ABHD4, DHRS4-AS1, CDH18, RNU12, CYB5R3, ATP5MGL, IL15, NOAZFP, MMAA, C4orf51, A4GALT, GYPA, SACK1F, HHIP-AS1, HHIP, FCGBP,
RNASE2CP, EIF4ENIF1, DHRS4L1, PARP2, RBFOX2, ANG, RNASE4, RNASE13, MIR548A2, USP38, GZMH, CTSG, GZMB, CMA1, CBLN3, POLDIP3, ELMOD2, UCP1, CLGN, APOL2, NFATC4, RIPK3, SYNGR1, ARFGAP3, ABCE1,
GYPE, CDH10, CPNE6, NRL, LINC01095, LSM6, FSCB, SPECC1L, CFL2, SDHA, CCDC127, OR4L1, SDR39U1, KHNYN, SCOC-AS1, SCOC, TBC1D9, APOL1, NYNRIN, ADCY4, LTB4R2, LTB4R, CIDEB, RAN, POU4F2,
CDH12, GYPB, EMC9, FITM1, PSME1, PSME2, DCAF11, CARMIL3, PCK2, EP300, OTUD4, IGBP1P1, TRIO, DIO2, MYO18B, NOCT, NOP9, STX2, FREM3, CD109, EEF1A1, SLC17A5, MBIP, PPP2R3C, PTCSC3,
ANAPC10, PSMA6, RNF31, TINF2, IPO4, IRF9, MDP1, REC8, TM9SF1, NEDD8-MDP1, GMPR2, TSSK4, CHMP4A, NEDD8, SMAD1, SNX6, FBXW4P1, INSM2, DORIP1, SETD7, APOL3, SLC25A51P1, RABGGTA, TGM1, DHRS1,
DBNDD1, ZNF70, C22orf15, MMP11, VPREB3, CHCHD10, DRICH1, NFKBIA, ST6GALNAC3, DDX43, KHDC3L, OOEP, CGAS, MTO1, TSPO, MIF, SLC2A11, MIF-AS1, PACSIN2, NKX2-1, NKX2-8, SFTA3, TTC29, BRMS1L, NF2,
PARVG, CES5AP1, ZDHHC8BP, TTLL1, MCAT, BIK, CABIN1, ADORA2A-AS1, GBA3, SEC23A, GEMIN2, RAB33B, STON2, SNORA79, SERHL, LINC01257, PLRG1, FGA, FGG, RGL4, RRP7A, DPPA5, PNN, FAM177A1, KHDC1,
TTLL12, KHDC1L, MIR4282, PAX9, PNPLA3, PRORP, DERL3, RTL6, SNORD73A, RALGAPA1, TRAPPC6B, RSPH14, MIR30A, GNAZ, SLC25A21-AS1, MGARP, NDUFC1, FZD10, FZD10-AS1, PRSS48, SFRP2, GTF2A1, TLR2, RNF175, PKDREJ,
GTSE1-DT, CDPF1, TRMU, GTSE1, RNF150, COX7A2, COL12A1, LOC100506804, MIR30C2, OGFRL1, FGB, LRAT, RBM46, MIA2, GUSBP11, TTC38, IGLL1, LOC100288846, PLA2G6, SSTR1, CLEC14A, SAMM50, TNRC6B, UPK3A, LINC00207,
LINC00229, APOL4, RPS3A, RNU6-33P, RNU6-34P, MIR4762, LINC00472, EFCAB6-AS1, WNT7B, LOC100190940, BAZ1A, GAB1, FBXO24, PCOLCE-AS1, SAP25, LRCH4, SH3D19, PPARA, PIWIL1, TSHR, ELF2, CDC50A, FAM135A, SDHAF4, SIPA1L3,
ANXA2P1, NUP50-DT, KIAA0930, MIR1249, EDNRA, LMBRD1, PRMT9, MIR4503, LINC00899, LOC730668, PRR34, PRR34-AS1, RIBC2, SMC1B, TIGD4, TTC28, AGFG2, KCNQ5-AS1, SENP6, MIR4763, MIRLET7B, MIRLET7A3, FBXO33, TMEM184C, MIR548T,
MIR3619
